Organism: Homo sapiens
Source: Enrichr library PFOCR Pathways 2023
Set type: genes read from a pathway figure of a published paper
Resource: https://pfocr.wikipathways.org/

Genes (28):
AK1, CACNA1D, CACNA1E, CAV1, CAV2, CAV3, CXCL1, CXCL2, CXCL3, EDN1, FOS, FOSB, ICAM1, IL1B, MAK, MYLK, NFKBIA, P2RX1, PPIF, PTGS2, TAB1, TAB2, TAB3, TNC, TNF,
TNFAIP3, TRADD, TRAF6

Gene set: PMC7824059 F4
Study: PMC7824059
